Disease: Kabuki syndrome
Species: Rattus norvegicus
Database: Alliance of Genome Resources disease annotations
Description: A syndrome characterized by multiple congenital anomalies and mental retardation. Other characteristics include a peculiar facial gestalt, short stature, skeletal and visceral abnormalities, cardiac anomalies, and immunological defects.
Identifier: DOID:0060473
Synonyms: Kabuki make up syndrome; Kabuki makeup syndrome; KMS; Niikawa-Kuroki syndrome
Parent terms: is a syndrome; is a vestibular disease; is a hematopoietic system disease; is a Multiple Abnormalities
Evidence codes: IEA electronic annotation

Associated genes (2):
- Kdm6a (lysine demethylase 6A): implicated via orthology, IEA based on KDM6A (Hsa), Kdm6a (Mmu)
- Kmt2d (lysine methyltransferase 2D): implicated via orthology, IEA based on KMT2D (Hsa)
